Gene set: Norovirus Hu/GI/10360/2010/VNM 3C-like protease (gene: POL)
Species: Homo sapiens
Database: Enrichr library Virus-Host PPI P-HIPSTer 2020
Set type: human proteins that interact, or are predicted to interact, with a virus or viral protein
Resource: http://phipster.org/

Genes (19):
ATM, BAG3, BRCA1, CALR, CTNNB1, CUL3, EP300, F2, GRB2, HSP90AA1, HSP90AB1, SRC, STAT1, STAT3, TAP2, TP53, TRAF2, VCAM1, VCP
